Organism: Bos taurus
Source: Gene Ontology annotations
Aspect: biological process
Evidence codes: IEA electronic annotation

Genes annotated directly (1):
- ZMYND10 (zinc finger MYND-type containing 10): involved in, IEA

GO term: positive regulation of motile cilium assembly
Any process that activates or increases the frequency, rate or extent of motile cilium assembly.
Identifier: GO:1905505
Parent terms: is a positive regulation of cilium assembly; is a regulation of motile cilium assembly
Regulates: positively regulates motile cilium assembly
